Brain_Hui04_33genes
Homo sapiens, GeneSigDB

Table 1 SERM-responsible genes

Tissue: Brain
Study organism: Human
Platform: Custom cDNA Array
Source paper: PMID 15604281, Table11

Genes (21):
ACTR1B, BCL6, CEBPB, CTBS, CXCL8, DAG1, DDIT3, DUSP5, EIF5, GADD45A, GFPT1, IL6, KYNU, MCM7, PCLAF, PGGT1B, SLC3A2, SOD2, SPHK1, STC2, TOP1
